# negative regulation of protein K48-linked deubiquitination

Organism: Bos taurus
Source: Gene Ontology annotations
Aspect: biological process
Evidence codes: IBA biological aspect of ancestor; IEA electronic annotation

Any process that stops, prevents or reduces the frequency, rate or extent of protein K48-linked deubiquitination.

Genes annotated directly (2):
- PARK7 (Parkinsonism associated deglycase): involved in, IEA
- UBXN1 (UBX domain protein 1): involved in, IBA; IEA

Identifier: GO:1903094
Synonyms: down regulation of protein K48-linked deubiquitination; down-regulation of protein K48-linked deubiquitination; downregulation of protein K48-linked deubiquitination
Parent terms: is a negative regulation of protein deubiquitination; is a regulation of protein K48-linked deubiquitination
Regulates: negatively regulates protein K48-linked deubiquitination
